Gene set: Pneumonia eosinophilic
Species: Homo sapiens
Database: Enrichr library Rare Diseases AutoRIF ARCHS4 Predictions
Set type: genes associated with a disease
Resource: https://amp.pharm.mssm.edu/geneshot/

Genes (200):
ACSL1, ADA2, ADAM8, ADGRE2, ADGRE5, ADORA2A, AMPD3, ANXA11, AOAH, AP5B1, APOBR, AQP9, ARAP1, ARHGAP27, ARHGAP30, ARPC1B, ARRB2, BCL3, C1QC, C3AR1, C5AR1, CASP1, CASP4, CASP5, CCR1,
CCR5, CCRL2, CD14, CD163, CD274, CD4, CD53, CD68, CEBPB, CHST11, CREG1, CSF1R, CSF2RB, CTSH, CTSS, CTSZ, CXCL16, CYBA, CYBB, CYTH1, CYTH4, DHX58, DOCK2, EFHD2, EHBP1L1,
EHD1, ELF4, ELL, EMILIN2, FCER1G, FCGRT, FERMT3, FGR, FLVCR2, FMNL1, FTL, GBP2, GMIP, GNAI2, GPR132, GPR84, GPSM3, GRAMD1A, GRN, HCK, HCLS1, HELZ2, HK3, HLA-A, HLA-B,
HLA-DRB1, HLA-E, ICAM1, IFI30, IFNGR2, IL10RA, IL17RA, IL1RN, IL6R, IRF1, IRF5, IRF9, ITGAM, ITGAX, KCNQ1, LAPTM5, LCP1, LCP2, LGALS9, LILRA6, LILRB1, LILRB2, LILRB3, LILRB4, LITAF,
LRRC25, LSP1, LYN, MAN2B1, MAP2K3, MAPKAPK2, MGAT1, MMP19, MOB3C, MPEG1, MSC, MVP, MX2, MYO1F, MYO1G, MYO9B, NADK, NCF1, NCF1B, NCF1C, NCF2, NCF4, NCKAP1L, NFKB1, NFKB2,
NFKBIE, NINJ1, NOD2, NPL, OGFR, OSCAR, PARP10, PARP12, PFKFB3, PIK3AP1, PIK3R5, PILRA, PIM3, PLAUR, PLCB2, PLEKHO1, PLEKHO2, PPM1M, PPP1R18, PRKCD, PSAP, PTAFR, PTPN6, PTPRE, RAPGEF1,
RASSF5, RELB, RHOG, RIN3, RNF19B, RPS6KA1, SBNO2, SECTM1, SH3BP1, SIGLEC1, SIGLEC9, SIRPA, SLAMF7, SLC15A3, SLC43A2, SMAP2, SPI1, SQOR, STAT5A, STAT6, STK40, STX11, STXBP2, SUSD6, TAP1,
TBXAS1, TCIRG1, TGFB1, THEMIS2, TICAM1, TLR2, TLR8, TMEM127, TNFAIP2, TNFAIP8, TNFRSF14, TNFRSF1B, TNIP1, TOM1, TRAF1, TRIM25, TYMP, TYROBP, UNC93B1, VASP, VAV1, VSIR, WAS, WIPF1, ZC3H12A
